Organism: Homo sapiens
Source: Enrichr library Rummagene transcription factors
Set type: gene sets mined from supplementary tables of open-access papers
Resource: https://rummagene.com/

Genes (50):
BHLHE40, BMAL2, CBFB, CBX4, CEBPB, DNMT1, E2F3, FOXA2, FOXM1, GTF2IRD1, GTF3A, HAND1, HIRA, HMGA1, HMGB1, KLF4, MAF, MED24, MEF2C, MTA1, NFE2L3, NME1-NME2, NME2, NME2P1, NPM1,
NR1H4, NR3C2, NR5A2, PHB1, POLR3K, PPARGC1A, RUNX1, SLC26A3, SMARCA4, SMARCC1, SOX4, SOX9, SPIB, SSBP2, TEAD4, TFDP1, TFDP3, TRIB3, TRIM29, TRIP13, VDR, ZBTB16, ZBTB18, ZNF263, ZNF593

Gene set: PMC2658541-6604884x4.xls-Table S7-Supplementary Table 7 Transcription Factors Regulated By TCF1 Mediated Wnt-signalling HNF1A
Study: PMC2658541
